Organism: Gallus gallus
Source: Gene Ontology annotations
Aspect: biological process
Evidence codes: IEA electronic annotation

Genes annotated directly (2):
- PDCD1 (programmed cell death 1): involved in, IEA
- MC5R (melanocortin 5 receptor): involved in, IEA

Further genes annotated to more specific terms (64):
A0A8V0XYT6, A0A8V0YZH6, A0A8V0ZF08, A0A8V0ZUP5, A0A8V0ZVA9, AHR1A, ANXA1, ARG2, ASCL2, AXL, BCL6, CACTIN, CD59, CEP63, CLU, CNOT7, DHX58, DRD2, DTX4, EIF4E2, ENPP3, FER, FOXJ1, GIGYF2, GRB2,
IL10, IL33R, INPP5D, JAK3, LAG3, LOC101750739, LOXL3, LYAR, METTL3, MKRN2, MUL1, NCKAP1L, NLRC5, OTOP1, PARP1, PARP3, PIM1, PSMA1, PTPN2, PTPN6, PTPRC, RC3H1, RC3H2, SAMHD1, SERPING1,
SFN, STAT2, TBX21, TNFAIP3, TRAFD1, TTLL12, UFL1, USP38, USP5, YTHDF2, YTHDF3, YWHAZ, ZC3H12A, ZDHHC18

GO term: negative regulation of immune response
Any process that stops, prevents, or reduces the frequency, rate or extent of the immune response, the immunological reaction of an organism to an immunogenic stimulus.
Identifier: GO:0050777
Synonyms: down regulation of immune response; down-regulation of immune response; downregulation of immune response
Parent terms: is a negative regulation of immune system process; is a negative regulation of response to stimulus; is a regulation of immune response
Regulates: negatively regulates immune response
Child terms with annotated genes: negative regulation of adaptive immune response (18); negative regulation of type 2 immune response (5); negative regulation of immune response to tumor cell (4); negative regulation of inflammatory response to antigenic stimulus (2); negative regulation of humoral immune response (5); negative regulation of mast cell activation involved in immune response (3); negative regulation of T-helper cell differentiation (8); negative regulation of innate immune response (38)
